Hypochromic Microcytic Anemia with Iron Overload
Rattus norvegicus, Rat Genome Database disease ontology annotations

Identifier: DOID:9001631
Synonyms: microcytic anemia and hepatic iron overload; microcytic anemia with liver iron overload
Parent terms: is a hypochromic microcytic anemia
Child terms with annotated genes: Hypochromic Microcytic Anemia with Iron Overload 1 (1); Hypochromic Microcytic Anemia with Iron Overload 2 (1)
Evidence codes: ISO sequence orthology

Genes annotated directly (2):
- Slc11a2 (solute carrier family 11 member 2): ISO from CTD; ISO from ClinVar PMID:25741868
- Steap3 (STEAP3 metalloreductase): ISO from CTD
